regulation of postsynaptic neurotransmitter receptor internalization
Sus scrofa, Gene Ontology annotations

Any process that modulates the frequency, rate or extent of endocytosis of neurotransmitter receptor at the postsynapse.

Identifier: GO:0099149
Synonyms: regulation of postsynaptic neurotransmitter receptor endocytosis
Parent terms: is a regulation of receptor internalization; is a regulation of biological quality
Regulates: regulates postsynaptic neurotransmitter receptor internalization
Aspect: biological process
Evidence codes: IBA biological aspect of ancestor; IEA electronic annotation

Genes annotated directly (1):
- TAMALIN (trafficking regulator and scaffold protein tamalin): involved in, IBA; IEA

Genes annotated directly: involved in, IEA (11):
ARC, ATAD1, DRD4, GSG1L, HIP1, ITGB3, NCDN, NUMB, RABEP1, SUSD4, VAC14

Genes annotated directly: involved in, IBA (4):
IQSEC1 IQSEC2 IQSEC3 RNF216
